# WNY0824

Organism: Homo sapiens
Source: Probes & Drugs

Targets (5):
- BRD2 (bromodomain containing 2): inhibitor; biochemical pActivity 6.39
- BRD3 (bromodomain containing 3): inhibitor; biochemical pActivity 6.82
- BRD4 (bromodomain containing 4): inhibitor; biochemical pActivity 6.96
- BRDT (bromodomain testis associated): inhibitor; biochemical pActivity 6.51
- PLK1 (polo like kinase 1): inhibitor; biochemical pActivity 7.66
